Organism: Homo sapiens
Source: Enrichr library PhenGenI Association 2021
Set type: genes mapped to variants associated with a trait
Resource: https://www.ncbi.nlm.nih.gov/gap/phegeni

Genes (13):
BMS1, CD8B, MAPT, STX6, IL21, IL2, DUSP10, MIR5100, QRSL1P2, IRF4, MOBP, SLCO1A2, EIF2AK3

Gene list: Supranuclear Palsy, Progressive
